beta,beta-carotene-9',10'-cleaving oxygenase activity
Sus scrofa, Gene Ontology annotations

Catalysis of the reaction: beta-carotene + O2 = 10'-apo-beta-carotenal + beta-ionone.

Identifier: GO:0102076
Parent terms: is a oxidoreductase activity, acting on single donors with incorporation of molecular oxygen, incorporation of two atoms of oxygen
Aspect: molecular function
Evidence codes: IEA electronic annotation

Genes annotated directly (1):
- BCO2 (beta-carotene oxygenase 2): enables, IEA
